# AMP binding

Organism: Schizosaccharomyces pombe
Source: Gene Ontology annotations
Aspect: molecular function
Evidence codes: IBA biological aspect of ancestor; IDA direct assay; IEA electronic annotation; NAS non-traceable author statement

Binding to AMP, adenosine monophosphate.

Genes annotated directly (4):
- acs1 (acetyl-CoA ligase): enables, IEA
- ade2 (adenylosuccinate synthetase Ade2): enables, IDA PMID:4708672
- apt1 (adenine phosphoribosyltransferase): enables, IBA
- cbs2 (protein kinase activator): enables, IDA PMID:17289942; IDA PMID:17937917; IBA

Complexes and other annotated entities (1):
- AMPK complex: enables, NAS PMID:17937917

Identifier: GO:0016208
Parent terms: is a adenyl ribonucleotide binding; is a anion binding; is a cation binding
